Organism: Homo sapiens
Source: miEAA, NPInter mature

microRNAs (28):
hsa-miR-106a-3p, hsa-miR-106b-3p, hsa-miR-130a-3p, hsa-miR-130b-3p, hsa-miR-144-3p, hsa-miR-18b-5p, hsa-miR-20b-3p, hsa-miR-223-3p, hsa-miR-301a-3p, hsa-miR-301b-3p, hsa-miR-302a-3p, hsa-miR-302b-3p, hsa-miR-302d-3p, hsa-miR-302e, hsa-miR-3666, hsa-miR-372-3p, hsa-miR-373-3p, hsa-miR-4295, hsa-miR-454-3p, hsa-miR-501-3p, hsa-miR-519d-3p, hsa-miR-520a-5p, hsa-miR-520b-3p, hsa-miR-520c-3p, hsa-miR-520d-5p,
hsa-miR-520e-3p, hsa-miR-526b-3p, hsa-miR-93-3p

microRNA set: WBSCR22
